Organism: Mus musculus
Source: Enrichr library Allen Brain Atlas
Set type: genes expressed above or below the brain average in a brain structure
Resource: http://www.brain-map.org/

Up-regulated or higher (301):
Mkln1, Smoc1, Smpd4, Slc26a2, Axl, Zdhhc6, Dnajb12, Epha6, Lim2, Plcz1, Kcne2, Plxnc1, Trh, Crtc2, Cox16, Rcc1l, Uncx, Lman2l, Nol11, Eml6, Btg3, Haus8, Armc7, Cdh13, Rapgef4,
Rfc5, Nme8, Fndc7, Nucb2, P2ry12, Prr3, Marcksl1, Gtf2h4, E2f4, Sdcbp2, Fance, Ccnb3, Dach1, Tmem39b, Trhr, Fgf13, Junb, Tek, Unc5d, Hsd17b10, Fcho2, Ypel1, ZNF226, Slc25a22, Crnkl1,
Barx2, Abhd11, Hpcal1, Rnf121, Xpo7, Rps6ka6, Ankrd49, Yipf5, Xkr8, Kctd6, Mrps31, Cer1, Zswim3, Trpc7, Pitx3, Cnot1, Rad54l, Slc16a14, Ecel1, Spryd4, Fbxl6, Adcy7, Abca8b, Shmt1, Rhbdf2,
Cpd, Xrcc6, Ncor1, Cdhr1, Acvr2a, Lypd1, Cmtm4, Kng1, Sstr1, Spaca1, Pde9a, Grxcr2, Met, C1ORF177, Fgf4, Tmc6, Dlg5, Saa1, Rnf130, Unc119, Pkia, Cnga2, Thra, Usp16, Mapk3,
Tmlhe, Meig1, Zfp593, Entr1, Smpdl3b, Fam181b, Agtr1a, Dmbt1, Crp, Pth2r, Plek2, Ltk, Kdm6a, Ckap2, Trim24, Azin1, Dmwd, Nkain2, Nr2f1, Efna1, Cenpn, Tsc22d1, Pofut4, Adam33, Cd247, Fem1a,
Cmpk1, Hax1, Col5a2, Gspt2, Terf1, Heyl, Rab27a, Gng7, Cxcl13, Trim25, Eif2b2, Kcnv2, Cdh4, Six1, Dnaja4, Slc2a10, Xdh, Ptpn6, Otulinl, Tnfaip8l3, Ssr3, Poglut2, Ppm1g, Crim1, Adgrl2,
Filip1, Ppp1r7, Slc15a1, Gins3, Tmem183a, Stn1, Ints7, Gps2, Rps7, Slc2a3, Slc44a3, Glce, Fyco1, Rfx3, C17ORF50, Slc25a35, Ptx3, Abcg2, Plxnd1, Hsd3b7, Foxo1, Abhd14b, Tgm5, Phf23, Erf,
Myo1h, Armc10, Ccny, Atg10, Cmbl, Nlrp5, Mdp1, Ppm1j, Acot12, Ptpn1, Foxb1, Tnfsf4, Ralgps2, Prkcz, Vil1, Pak3, Usp10, Dpy19l3, Erlin1, Sf3a1, Yju2, Chmp2b, Angel2, Zbtb35, Shmt2,
HIST1H2BI, Foxd1, Gmip, Mybbp1a, Col23a1, Myh11, Cpne2, Foxj3, Mtfp1, Cldn19, Glt8d2, Abcc6, Selenok, Nhsl1, Adcy8, Aldh18a1, Mip, Kremen2, Cdrt4, Gdf9, Dppa2, Cdh7, Podnl1, Cav1, Crb1,
Kctd4, Rprm, Edar, Chchd6, Yap1, Omg, Dnajb11, Nfu1, Ndufv3, Wnt1, Plscr4, Lhx2, Serp2, Zfp37, Trmt5, Nuf2, Tada2a, Hps1, Thap1, ZNF627, Gprc6a, Ppox, Pfkfb4, Moxd1, Gcc2,
Nup43, Cetn3, Arhgap17, Bcat2, Fzd3, Asb6, Abhd16a, Parp14, Tpd52l1, Eif3b, Kcng3, Hinfp, Gtf2a2, Sidt1, Otol1, Mapkapk2, Grhl1, Hs3st1, Pkig, Reep6, Tmem218, Ikzf1, N4bp2l1, Cyp8b1, Otof,
Nle1, Camk2d, Fjx1, Oxtr, Hlcs, KIAA1598, Pkhd1, Pdk1, Polr2k, Lrrc42, Dyrk2, Tgfb3, Sbsn, Wdr13, Ptrh2, Ahsg, Ilkap, Pxn, Pax9, Rnpepl1, Ncoa2, Bcl2l2, Kcnc4, Wwp2, Zxdc

Down-regulated or lower (300):
Acadm, Acbd3, Ccr10, Actr1a, Adamtsl3, Adgrg1, Adgrg6, Adipor2, Adss1, Afp, Aldh2, Alms1, Alpi, Ankrd24, Ankrd44, Antkmt, Anxa5, Arfgef2, Arhgef10l, Arhgef40, Arrdc5, Aspa, Atg4a, Atp1a2, Atp8b1,
B3galnt2, B4galt4, Bcl6b, Bpgm, C10ORF2, C14ORF93, C1galt1c1, C2ORF44, C9ORF171, C9ORF69, C9orf72, Ca14, Ca2, Carmil1, Ccdc120, Ccm2, Cdh20, Cdh5, Cdr2l, Cfap100, Chchd10, Chml, Chrne, Cib3, Cldn11,
Cldn22, Clec14a, Clec5a, Clic4, Cmc1, CMTM2, Cntn2, Cntn6, Col11a2, Col1a2, Copa, Cpeb2, Crbn, Cryab, Csf1, Csrp1, Ctns, Cyb5d1, Cyp27a1, CYP2F1, Cyp2r1, Daam1, Dcp1b, Ddr1, Ddx11,
Ddx19b, Dock11, Drc11, Dscam, Edil3, Efhc2, Eif4b, Elovl5, Endog, Enpep, Ephb1, Ergic2, Esam, Ezh2, Fads6, Fam170a, Fam170b, FAM205A, Fan1, Fastkd3, Fcrl5, Fkbp4, Fnbp1, Fndc5, Frmd8,
Frs3, G6pdx, Gatm, Gpank1, Gpr179, Gpr37l1, Gpx2, Gpx4, Gramd2b, Gsn, Gtpbp4, Hadhb, Has3, Hcn2, Hcn3, Hivep1, Hjurp, Hpf1, Hpse, Hsp90b1, Hspa8, Icam1, Idh2, Idh3b, Il6st,
Immt, Inpp5a, Iqsec1, Itfg2, Itgb1, Itpk1, Kcnh2, Kcnj10, KIAA0930, KIAA1407, Kif13a, Kif5a, Kifc3, Klc4, Klf1, Klhl29, Klhl9, Klk6, Lgi3, Lpar1, Lrig3, Lrp1b, Lrrc10, Lrrc10b, Lrrc24,
Lrrc8c, Lynx1, Map2k6, Map4k2, Mbnl1, Mcam, Mid2, Mier1, Mkrn3, Mlph, Mobp, Mog, Mrps11, Mrps15, Ms4a8a, Mag, Nalcn, Nccrp1, Ndrg1, Ndufa12, Ndufb5, Nfasc, Nfatc2, Nfatc3, Nhlrc2,
Nmral1, Nod1, Noxa1, Npc1, Nr0b2, Nsmaf, Nudcd1, Opalin, Osbpl9, Paqr5, Parvb, Pax4, Pcdhb11, Pcdhb8, Pcgf2, Pde3a, Phactr4, Phgdh, Phlpp1, Plcb4, Plekhb1, Plekhg3, Plekhh1, Plod1, Plp1,
Plxnb3, Pnn, Pnpla6, Pola1, Pou2f3, Ppard, Ppie, Ppm1n, Ppp1r14a, Pptc7, Prdx1, Mbp, Prkcb, Prom1, Psat1, Psmb9, Pstpip2, Ptgds, Ptk6, Pym1, Qdpr, Rab44, Rad50, Rasa4, Rasal3,
Rasgrp2, Rbm3, Rbms1, Rbpjl, Rgs11, Ripply2, Rnf112, Rprd1b, Rrp1b, Rufy2, Samd10, Selenop, Sema4b, Septin4, Setbp1, Sgcz, Sgk1, Shc1, Sirt2, Slc12a2, Slc25a39, Slc38a2, Slc44a1, Slc7a10, Snupn,
Snx19, Snx9, Sod1, Sorbs3, Spag16, Spast, Spesp1, Stag2, Stip1, Stk33, Stxbp3, Suclg1, Syde1, TAS2R4, Tbc1d15, Tchp, Tex13b, Th, Timm23, Tinf2, Tmem169, Tmem207, Tmem41b, Tmem87b, Tom1l2,
Top3a, Tpst2, Trim66, Tspan17, Tspan2, Tstd2, Ttbk2, Ttyh2, Tubb4a, Ugt8a, Unc5b, Unc5cl, Uqcr10, Usp6nl, Vasp, Vcl, Vim, Vwf, Zan, Zfp30, Zfyve1, ZNF251, ZNF449, ZNF91, Zswim2

Gene list: posteromedial cortical amygdaloid area
